Gene set: escrt complex
Species: Homo sapiens
Database: Harmonizome dataset COMPARTMENTS Curated Protein Localization Evidence Scores
Description: An endosomal sorting complex required for transport. (Gene Ontology, GO_0036452)
Set type: cellular component
Association: protein-cellular component associations by integrating evidence from manual literature curation
Measurement: association by literature curation

Genes (12):
CHMP7 UBAP1 TSG101 VPS37A VPS37B VPS37C VPS37D VPS28 CHMP4B CHMP4A MVB12B MVB12A
